# negative regulation of pathway-restricted SMAD protein phosphorylation (GO:0060394)

Organism: Mus musculus
Source: miEAA, GO Annotations indirect mature

microRNAs (21):
- mmu-miR-122-5p
- mmu-miR-129-5p
- mmu-miR-146a-5p
- mmu-miR-149-5p
- mmu-miR-15a-5p
- mmu-miR-181b-5p
- mmu-miR-185-5p
- mmu-miR-1932
- mmu-miR-19b-3p
- mmu-miR-200c-3p
- mmu-miR-21a-5p
- mmu-miR-27a-3p
- mmu-miR-27b-3p
- mmu-miR-301b-3p
- mmu-miR-3065-5p
- mmu-miR-3473a
- mmu-miR-450a-5p
- mmu-miR-741-3p
- mmu-miR-877-3p
- mmu-miR-882
- mmu-miR-9-5p
